Transcription factor: HLTF (helicase like transcription factor)
Species: Homo sapiens
Database: TFLink, small-scale evidence

Targets (2):
- HERC2 (HECT and RLD domain containing E3 ubiquitin protein ligase 2): inferred by curator [TRRUST]; PMID 29087512, 22234890
- OCA2 (OCA2 melanosomal transmembrane protein): inferred by curator [TRRUST]; PMID 29087512, 22234890
